Organism: Mus musculus
Source: miEAA, GO Annotations indirect mature

microRNAs (7):
- mmu-miR-223-3p
- mmu-miR-26a-5p
- mmu-miR-3085-3p
- mmu-miR-686
- mmu-miR-3064-5p
- mmu-miR-340-5p
- mmu-miR-129-5p

microRNA set: maintenance of lens transparency (GO:0036438)
